Organism: Homo sapiens
Source: Enrichr library PFOCR Pathways 2023
Set type: genes read from a pathway figure of a published paper
Resource: https://pfocr.wikipathways.org/

Genes (21):
APOA1, PPARG, CPT2, PPARA, SLC27A4, UBC, ACAA1A, PLTP, CPT1A, SORBS1, RORA, ACADL, ILK, FADS2, SCP2, FABP4, LPL, PPARD, ACADM, APOA2, ACAA1

Set: PMC5351668 F5
Study: PMC5351668
